# platelet activation

Organism: Danio rerio
Source: Gene Ontology annotations
Aspect: biological process
Evidence codes: IBA biological aspect of ancestor; IEA electronic annotation; IMP mutant phenotype

A series of progressive, overlapping events triggered by exposure of the platelets to subendothelial tissue. These events include shape change, adhesiveness, aggregation, and release reactions. When carried through to completion, these events lead to the formation of a stable hemostatic plug.

Genes annotated directly (3):
- f2 (coagulation factor II, thrombin): involved in, IBA
- lrrc32 (leucine rich repeat containing 32): acts upstream of or within, IMP PMID:19109564
- si:ch73-40a2.1 (si:ch73-40a2.1): involved in, IBA

Genes annotated directly: involved in, IEA (5):
adra2db, p2ry1, fga, si:ch211-132p1.2, adra2c

Further genes annotated to more specific terms (5):
fermt3b, esama, sel1l, fermt3a, dcbld2

Identifier: GO:0030168
Synonyms: blood coagulation, platelet activation
Parent terms: is a cell activation; part of blood coagulation
Child terms with annotated genes: platelet aggregation (6)
